Organism: Homo sapiens
Source: GenCC gene-disease validity submissions

Genes (1):
- SMARCC1 (SWI/SNF related BAF chromatin remodeling complex subunit C1): moderate (autosomal dominant, Ambry Genetics); strong (autosomal dominant, Labcorp Genetics (formerly Invitae)) PMID:29360170 PMID:29983323

Disease: hydrocephalus, congenital, 5, susceptibility to
Identifier: MONDO:0859376
